GO term: optic nerve development
Species: Bos taurus
Database: Gene Ontology annotations
Description: The process whose specific outcome is the progression of the optic nerve over time, from its formation to the mature structure. The sensory optic nerve originates from the bipolar cells of the retina and conducts visual information to the brainstem. The optic nerve exits the back of the eye in the orbit, enters the optic canal, and enters the central nervous system at the optic chiasm (crossing) where the nerve fibers become the optic tract just prior to entering the hindbrain.
Identifier: GO:0021554
Synonyms: cranial nerve 2 development; cranial nerve II development
Parent terms: is a cranial nerve development
Aspect: biological process
Evidence codes: IEA electronic annotation

Genes annotated directly (1):
- TMEM126A (transmembrane protein 126A): involved in, IEA
